Organism: Homo sapiens
Source: miEAA, miRPathDB GO Biological process mature

microRNAs (4):
- hsa-miR-200b-3p
- hsa-miR-200c-3p
- hsa-miR-376c-3p
- hsa-miR-429

microRNA set: cellular pigmentation
